Phenotype: Microcornea
Species: Homo sapiens
Database: Human Phenotype Ontology gene annotations
Description: A congenital abnormality of the cornea in which the cornea and the anterior segment of the eye are smaller than normal. The horizontal diameter of the cornea does not reach 10 mm even in adulthood.
Identifier: HP:0000482
Synonyms: Cornea of eye less than 10mm in diameter; Decreased corneal diameter
Parent terms: is a Abnormality of corneal size

Genes with this phenotype in their diseases (142):
- AARS1 (alanyl-tRNA synthetase 1): Trichothiodystrophy (ORPHA:33364, occasional)
- ACTB (actin beta): Baraitser-Winter cerebrofrontofacial syndrome (ORPHA:2995, occasional)
- ACTG1 (actin gamma 1): Baraitser-Winter cerebrofrontofacial syndrome (ORPHA:2995, occasional)
- ADAMTS18 (ADAM metallopeptidase with thrombospondin type 1 motif 18): microcornea-myopic chorioretinal atrophy (OMIM:615458, 8/8)
- ANK1 (ankyrin 1): 8p11.2 deletion syndrome (ORPHA:251066, occasional)
- ARL2 (ARF like GTPase 2): microcornea, rod-cone dystrophy, cataract, and posterior staphyloma 1 (OMIM:619082, 4/4)
- ATOH7 (atonal bHLH transcription factor 7): Persistent hyperplastic primary vitreous (ORPHA:91495, occasional); persistent hyperplastic primary vitreous, autosomal recessive (OMIM:221900)
- B3GALNT2 (beta-1,3-N-acetylgalactosaminyltransferase 2): Walker-Warburg syndrome (ORPHA:899, occasional)
- B3GALT6 (beta-1,3-galactosyltransferase 6): B3GALT6-related spondylodysplastic Ehlers-Danlos syndrome (ORPHA:536467, occasional)
- B3GLCT (beta 3-glucosyltransferase): Peters plus syndrome (ORPHA:709, frequent)
- B4GAT1 (beta-1,4-glucuronyltransferase 1): Walker-Warburg syndrome (ORPHA:899, occasional)
- B9D1 (B9 domain containing 1): Meckel syndrome (ORPHA:564, frequent)
- B9D2 (B9 domain containing 2): Meckel syndrome (ORPHA:564, frequent)
- BCOR (BCL6 corepressor): Oculofaciocardiodental syndrome (ORPHA:2712, very frequent); Microphthalmia, Lenz type (ORPHA:568, frequent); microphthalmia, syndromic 1 (OMIM:309800); 1 more
- BEST1 (bestrophin 1): autosomal dominant vitreoretinochoroidopathy (OMIM:193220)
- BMP4 (bone morphogenetic protein 4): microphthalmia with brain and digit anomalies (OMIM:607932); Microphthalmia with brain and digit anomalies (ORPHA:139471, frequent)
- BRD4 (bromodomain containing 4): Cornelia de Lange syndrome (ORPHA:199, frequent)
- CARS1 (cysteinyl-tRNA synthetase 1): Trichothiodystrophy (ORPHA:33364, occasional)
- CC2D2A (coiled-coil and C2 domain containing 2A): Meckel syndrome (ORPHA:564, frequent)
- CENPF (centromere protein F): Stromme syndrome (OMIM:243605)
- CEP290 (centrosomal protein 290): Meckel syndrome (ORPHA:564, frequent)
- CHN1 (chimerin 1): Duane retraction syndrome (ORPHA:233, occasional)
- CHST14 (carbohydrate sulfotransferase 14): Ehlers-Danlos syndrome, musculocontractural type 1 (OMIM:601776)
- COL4A1 (collagen type IV alpha 1 chain): Walker-Warburg syndrome (ORPHA:899, occasional); brain small vessel disease 1 with or without ocular anomalies (OMIM:175780, very rare)
- CRPPA (CDP-L-ribitol pyrophosphorylase A): Walker-Warburg syndrome (ORPHA:899, occasional)
- CRYAA (crystallin alpha A): cataract 9 multiple types (OMIM:604219, occasional); Cataract-microcornea syndrome (ORPHA:1377, very frequent)
- CRYBA4 (crystallin beta A4): cataract 23 (OMIM:610425, 2/2); Cataract-microcornea syndrome (ORPHA:1377, very frequent)
- CRYBB1 (crystallin beta B1): Cataract-microcornea syndrome (ORPHA:1377, very frequent); cataract 17 multiple types (OMIM:611544, occasional)
- CRYBB2 (crystallin beta B2): Cataract-microcornea syndrome (ORPHA:1377, very frequent)
- CRYGC (crystallin gamma C): cataract 2, multiple types (OMIM:604307, occasional); Cataract-microcornea syndrome (ORPHA:1377, very frequent)
- CRYGD (crystallin gamma D): Cataract-microcornea syndrome (ORPHA:1377, very frequent)
- CSPP1 (centrosome and spindle pole associated protein 1): Meckel syndrome (ORPHA:564, frequent)
- CTCF (CCCTC-binding factor): CTCF-related neurodevelopmental disorder (ORPHA:363611, occasional)
- CTDP1 (CTD phosphatase 1): congenital cataracts-facial dysmorphism-neuropathy syndrome (OMIM:604168); Congenital cataracts-facial dysmorphism-neuropathy syndrome (ORPHA:48431, very frequent)
- DAG1 (dystroglycan 1): Walker-Warburg syndrome (ORPHA:899, occasional)
- DBR1 (debranching RNA lariats 1): Trichothiodystrophy (ORPHA:33364, occasional)
- DPYD (dihydropyrimidine dehydrogenase): Dihydropyrimidine dehydrogenase deficiency (ORPHA:1675, occasional)
- EBP (EBP cholestenol delta-isomerase): X-linked dominant chondrodysplasia punctata (ORPHA:35173, occasional)
- ERCC2 (ERCC excision repair 2, TFIIH core complex helicase subunit): trichothiodystrophy 1, photosensitive (OMIM:601675, occasional); Trichothiodystrophy (ORPHA:33364, occasional)
- ERCC3 (ERCC excision repair 3, TFIIH core complex helicase subunit): Trichothiodystrophy (ORPHA:33364, occasional)
- ERCC6 (ERCC excision repair 6, chromatin remodeling factor): Cockayne syndrome type 2 (OMIM:133540); Cockayne syndrome type 3 (ORPHA:90324, very rare)
- ERCC8 (ERCC excision repair 8, CSA ubiquitin ligase complex subunit): Cockayne syndrome type 3 (ORPHA:90324, very rare)
- FAAP100 (FA core complex associated protein 100): Fanconi anemia complementation group X (OMIM:621258, 1/3)
- FANCB (FA complementation group B): VACTERL with hydrocephalus (ORPHA:3412, very frequent)
- FGF3 (fibroblast growth factor 3): Otodental syndrome (ORPHA:2791, occasional)
- FKBP14 (FKBP prolyl isomerase 14): Kyphoscoliotic Ehlers-Danlos syndrome due to FKBP22 deficiency (ORPHA:300179, very rare)
- FKRP (fukutin related protein): Walker-Warburg syndrome (ORPHA:899, occasional)
- FKTN (fukutin): Walker-Warburg syndrome (ORPHA:899, occasional)
- FLI1 (Fli-1 proto-oncogene, ETS transcription factor): Jacobsen syndrome (ORPHA:2308, frequent)
- FOXE3 (forkhead box E3): congenital primary aphakia (OMIM:610256)
- FOXL2 (forkhead box L2): blepharophimosis, ptosis, and epicanthus inversus syndrome (OMIM:110100)
- FZD4 (frizzled class receptor 4): Persistent hyperplastic primary vitreous (ORPHA:91495, occasional)
- GJA1 (gap junction protein alpha 1): Oculodentodigital dysplasia (ORPHA:2710, very frequent); oculodentodigital dysplasia (OMIM:164200); oculodentodigital dysplasia, autosomal recessive (OMIM:257850)
- GJA8 (gap junction protein alpha 8): cataract 1 multiple types (OMIM:116200, occasional); Cataract-microcornea syndrome (ORPHA:1377, very frequent)
- GORAB (golgin, RAB6 interacting): Geroderma osteodysplastica (ORPHA:2078, occasional)
- GTF2E2 (general transcription factor IIE subunit 2): trichothiodystrophy 6, nonphotosensitive (OMIM:616943, occasional); Trichothiodystrophy (ORPHA:33364, occasional)
- GTF2H5 (general transcription factor IIH subunit 5): Trichothiodystrophy (ORPHA:33364, occasional)
- HDAC8 (histone deacetylase 8): Cornelia de Lange syndrome (ORPHA:199, frequent)
- HMGB3 (high mobility group box 3): X-linked colobomatous microphthalmia-microcephaly-intellectual disability-short stature syndrome (OMIM:300915, 4/4)
- HMX1 (H6 family homeobox 1): oculoauricular syndrome (OMIM:612109, 3/5)
- HSPG2 (heparan sulfate proteoglycan 2): Schwartz-Jampel syndrome type 1 (OMIM:255800); Schwartz-Jampel syndrome (ORPHA:800, occasional)
- JAG1 (jagged canonical Notch ligand 1): Alagille syndrome due to a JAG1 point mutation (OMIM:118450)
- KDM6A (lysine demethylase 6A): Kabuki syndrome (ORPHA:2322, occasional)
- KIF11 (kinesin family member 11): microcephaly with or without chorioretinopathy, lymphedema, or impaired intellectual development (OMIM:152950)
- KMT2D (lysine methyltransferase 2D): Kabuki syndrome (ORPHA:2322, occasional)
- KRAS (KRas proto-oncogene, GTPase): oculoectodermal syndrome (OMIM:600268)
- LARGE1 (LARGE xylosyl- and glucuronyltransferase 1): Walker-Warburg syndrome (ORPHA:899, occasional)
- LMX1B (LIM homeobox transcription factor 1 beta): nail-patella syndrome (OMIM:161200)
- MAB21L2 (mab-21 like 2): colobomatous microphthalmia-rhizomelic dysplasia syndrome (OMIM:615877, 2/6)
- MAF (MAF bZIP transcription factor): cataract 21 multiple types (OMIM:610202, 2/10); Cataract-microcornea syndrome (ORPHA:1377, very frequent)
- MAFB (MAF bZIP transcription factor B): Duane retraction syndrome (ORPHA:233, occasional)
- MAPRE2 (microtubule associated protein RP/EB family member 2): skin creases, congenital symmetric circumferential, 2 (OMIM:616734); Multiple benign circumferential skin creases on limbs (ORPHA:2505, occasional)
- MAU2 (MAU2 sister chromatid cohesion factor): Cornelia de Lange syndrome (ORPHA:199, frequent)
- MED16 (mediator complex subunit 16): Guillouet-Gordon syndrome (OMIM:621220, 1/19)
- MED25 (mediator complex subunit 25): congenital cataract-microcephaly-nevus flammeus simplex-severe intellectual disability syndrome (OMIM:616449, 2/6); Basel-Vanagaite-Smirin-Yosef syndrome (ORPHA:464738, frequent)
- MIR184 (microRNA 184): EDICT syndrome (OMIM:614303)
- MITF (melanocyte inducing transcription factor): coloboma, osteopetrosis, microphthalmia, macrocephaly, albinism, and deafness (OMIM:617306, 1/2)
- MKS1 (MKS transition zone complex subunit 1): Meckel syndrome (ORPHA:564, frequent)
- MPLKIP (M-phase specific PLK1 interacting protein): trichothiodystrophy 4, nonphotosensitive (OMIM:234050, occasional); Trichothiodystrophy (ORPHA:33364, occasional)
- NAA10 (N-alpha-acetyltransferase 10, NatA catalytic subunit): Microphthalmia, Lenz type (ORPHA:568, frequent); microphthalmia, syndromic 1 (OMIM:309800)
- NDP (norrin cystine knot growth factor NDP): Persistent hyperplastic primary vitreous (ORPHA:91495, occasional)
- NHEJ1 (non-homologous end joining factor 1): Microphthalmia/Coloboma 13 (OMIM:620968, 1/1)
- NHS (NHS actin remodeling regulator): Nance-Horan syndrome (OMIM:302350); Nance-Horan syndrome (ORPHA:627, very frequent)
- NIPBL (NIPBL cohesin loading factor): Cornelia de Lange syndrome (ORPHA:199, frequent); Cornelia de Lange syndrome 1 (OMIM:122470)
- NR6A1 (nuclear receptor subfamily 6 group A member 1): oculovertebral syndrome (OMIM:621277, 2/2)
- OTX2 (orthodenticle homeobox 2): syndromic microphthalmia type 5 (OMIM:610125)
- PAX6 (paired box 6): Autosomal dominant keratitis (ORPHA:2334, occasional); Peters anomaly (OMIM:604229)
- PITX2 (paired like homeodomain 2): Axenfeld-Rieger syndrome type 1 (OMIM:180500)
- PITX3 (paired like homeodomain 3): anterior segment dysgenesis 1 (OMIM:107250)
- PLK4 (polo like kinase 4): microcephaly and chorioretinopathy 2 (OMIM:616171, 2/7)
- PLOD1 (procollagen-lysine,2-oxoglutarate 5-dioxygenase 1): Ehlers-Danlos syndrome, kyphoscoliotic type 1 (OMIM:225400, 1/1); Kyphoscoliotic Ehlers-Danlos syndrome due to lysyl hydroxylase 1 deficiency (ORPHA:1900, frequent)
- POMGNT1 (protein O-linked mannose N-acetylglucosaminyltransferase 1 (beta 1,2-)): Walker-Warburg syndrome (ORPHA:899, occasional)
- POMGNT2 (protein O-linked mannose N-acetylglucosaminyltransferase 2 (beta 1,4-)): Walker-Warburg syndrome (ORPHA:899, occasional)
- POMK (protein O-mannose kinase): Walker-Warburg syndrome (ORPHA:899, occasional)
- POMT1 (protein O-mannosyltransferase 1): Walker-Warburg syndrome (ORPHA:899, occasional)
- POMT2 (protein O-mannosyltransferase 2): Walker-Warburg syndrome (ORPHA:899, occasional)
- PORCN (porcupine O-acyltransferase): Focal dermal hypoplasia (ORPHA:2092, occasional)
- PRR12 (proline rich 12): neuroocular syndrome 1 (OMIM:619539, 1/5)
- PRSS56 (serine protease 56): isolated microphthalmia 6 (OMIM:613517, occasional)
- PXDN (peroxidasin): anterior segment dysgenesis 7 (OMIM:269400, 8/11)
- PYCR1 (pyrroline-5-carboxylate reductase 1): Geroderma osteodysplastica (ORPHA:2078, occasional)
- RAB18 (RAB18, member RAS oncogene family): Warburg micro syndrome 3 (OMIM:614222, 12/12); Micro syndrome (ORPHA:2510, very frequent)
- RAB23 (RAB23, member RAS oncogene family): RAB23-related Carpenter syndrome (OMIM:201000)
- RAB3GAP1 (RAB3 GTPase activating protein catalytic subunit 1): Warburg micro syndrome 1 (OMIM:600118); Micro syndrome (ORPHA:2510, very frequent)
- RAB3GAP2 (RAB3 GTPase activating non-catalytic protein subunit 2): Warburg micro syndrome 2 (OMIM:614225); Micro syndrome (ORPHA:2510, very frequent)
- RAD21 (RAD21 cohesin complex component): Cornelia de Lange syndrome (ORPHA:199, frequent)
- RAI1 (retinoic acid induced 1): Smith-Magenis syndrome (ORPHA:819, frequent)
- RBP4 (retinol binding protein 4): progressive retinal dystrophy due to retinol transport defect (OMIM:615147, occasional)
- RBSN (rabenosyn, RAB effector): congenital myelofibrosis with anemia, neutropenia, developmental delay, and ocular abnormalities (OMIM:620939, 2/3)
- RECQL4 (RecQ like helicase 4): Rothmund-Thomson syndrome type 2 (OMIM:268400)
- RNF113A (ring finger protein 113A): Trichothiodystrophy (ORPHA:33364, occasional)
- RPGRIP1 (RPGR interacting protein 1): Meckel syndrome (ORPHA:564, frequent)
- RPGRIP1L (RPGRIP1 like): Meckel syndrome (ORPHA:564, frequent)
- RSPO2 (R-spondin 2): Tetraamelia-multiple malformations syndrome (ORPHA:3301, frequent)
- RXYLT1 (ribitol xylosyltransferase 1): Walker-Warburg syndrome (ORPHA:899, occasional)
- SALL4 (spalt like transcription factor 4): Acro-renal-ocular syndrome (ORPHA:959, occasional); Duane retraction syndrome (ORPHA:233, occasional)
- SC5D (sterol-C5-desaturase): Lathosterolosis (ORPHA:46059, frequent)
- SLC16A12 (solute carrier family 16 member 12): juvenile cataract-microcornea-renal glucosuria syndrome (OMIM:612018, 11/14)
- SMC1A (structural maintenance of chromosomes 1A): Cornelia de Lange syndrome (ORPHA:199, frequent)
- SMC3 (structural maintenance of chromosomes 3): Cornelia de Lange syndrome (ORPHA:199, frequent)
- TARS1 (threonyl-tRNA synthetase 1): Trichothiodystrophy (ORPHA:33364, occasional)
- TBC1D20 (TBC1 domain family member 20): Warburg micro syndrome 4 (OMIM:615663, 3/4); Micro syndrome (ORPHA:2510, very frequent)
- TBL1XR1 (TBL1X/Y related 1): Pierpont syndrome (ORPHA:487825, occasional); Pierpont syndrome (OMIM:602342, 3/6)
- TBX15 (T-box transcription factor 15): pelviscapular dysplasia (OMIM:260660)
- TBX22 (T-box transcription factor 22): Abruzzo-Erickson syndrome (ORPHA:921, occasional)
- TBX4 (T-box transcription factor 4): Tetraamelia-multiple malformations syndrome (ORPHA:3301, frequent)
- TCTN1 (tectonic family member 1): Meckel syndrome (ORPHA:564, frequent)
- TCTN2 (tectonic family member 2): Meckel syndrome (ORPHA:564, frequent)
- TCTN3 (tectonic family member 3): Meckel syndrome (ORPHA:564, frequent)
- TENM3 (teneurin transmembrane protein 3): microphthalmia, isolated, with coloboma 9 (OMIM:615145, 2/2)
- TFAP2A (transcription factor AP-2 alpha): Branchio-oculo-facial syndrome (ORPHA:1297, occasional)
- TMEM107 (transmembrane protein 107): Meckel syndrome (ORPHA:564, frequent)
- TMEM216 (transmembrane protein 216): Meckel syndrome (ORPHA:564, frequent)
- TMEM231 (transmembrane protein 231): Meckel syndrome (ORPHA:564, frequent)
- TMEM237 (transmembrane protein 237): Meckel syndrome (ORPHA:564, frequent)
- TMEM67 (transmembrane protein 67): Meckel syndrome (ORPHA:564, frequent)
- TSHZ3 (teashirt zinc finger homeobox 3): 19q13.11 microdeletion syndrome (ORPHA:217346, occasional)
- TUBB (tubulin beta class I): skin creases, congenital symmetric circumferential, 1 (OMIM:156610, occasional); Multiple benign circumferential skin creases on limbs (ORPHA:2505, occasional)
- TXNDC15 (thioredoxin domain containing 15): Meckel syndrome (ORPHA:564, frequent)
- UBE3B (ubiquitin protein ligase E3B): oculocerebrofacial syndrome, Kaufman type (OMIM:244450); Oculocerebrofacial syndrome, Kaufman type (ORPHA:2707, frequent)
- WNT3 (Wnt family member 3): Tetraamelia-multiple malformations syndrome (ORPHA:3301, frequent)
- ZEB2 (zinc finger E-box binding homeobox 2): Mowat-Wilson syndrome (OMIM:235730); Mowat-Wilson syndrome due to a ZEB2 point mutation (ORPHA:261552, occasional)

Genes in whose patients this phenotype was looked for and not seen (1):
- FKBP14 : Ehlers-Danlos syndrome, kyphoscoliotic type, 2 (OMIM:614557, 0/6)
